# Sialadenitis

Organism: Homo sapiens
Source: Enrichr library Rare Diseases GeneRIF ARCHS4 Predictions
Set type: genes associated with a disease
Resource: https://www.ncbi.nlm.nih.gov/gene/about-generif

Genes (200):
ADA2, ADAM8, ADGRE5, AKNA, ALOX5, AMPD3, ANXA11, AOAH, AP5B1, APBB1IP, APOBR, ARAP1, ARHGAP27, ARHGAP30, ARHGAP4, ARHGAP45, ARHGAP9, ARHGEF1, ARRB2, BCL3, BTN3A3, C5AR1, CASP4, CASP5, CCDC88B,
CCR1, CCR5, CD14, CD4, CD40, CD48, CD53, CD68, CDC42SE1, CEBPB, CORO1A, CSF2RB, CSK, CTSH, CTSS, CTSZ, CYBA, CYTH1, CYTH4, DENND1C, DHX58, DOK3, DTX3L, EFHD2, EHBP1L1,
EHD1, ELF4, ELL, EPSTI1, FCGRT, FGR, FMNL1, GBP2, GMIP, GNAI2, GPSM3, GRK2, GRN, HCK, HCLS1, HELZ2, HLA-A, HLA-B, HLA-C, HLA-DMB, HLA-DPB1, HLA-DQB1, HLA-DRB1, HLA-E, ICAM1,
IFI30, IFI35, IFNGR2, IL10RA, IL4R, IRF1, IRF5, IRF7, IRF9, ISG20, ITGAX, JAK3, KCNQ1, LAP3, LAPTM5, LCP1, LCP2, LGALS9, LILRA6, LILRB1, LILRB2, LILRB3, LILRB4, LITAF, LRP10,
LRRC25, LSP1, LYN, MAN2B1, MGAT1, MOB3A, MSC, MVP, MX2, MYD88, MYO1F, MYO1G, MYO9B, NADK, NBEAL2, NCF1, NCF1B, NCF1C, NCF2, NCKAP1L, NFAM1, NFKB1, NFKB2, NFKBIE, NINJ1,
NLRC5, NOD2, OAS1, OAS2, OGFR, OSCAR, PARP10, PARP12, PARP14, PIK3AP1, PIK3CD, PIK3R5, PILRA, PIM3, PLAUR, PLCB2, PLEKHO1, PLEKHO2, PPM1M, PPP1R18, PRKCD, PSD4, PTAFR, PTPN6, RAC2,
RASAL3, RASSF5, RELB, RHOG, RIN3, RNF19B, RPS6KA1, RUNX3, SBNO2, SECTM1, SH3BP1, SIGLEC9, SIPA1, SLC15A3, SLC43A2, SMAP2, SPI1, SQOR, STAT6, STX11, STXBP2, SUSD6, TAP1, TCIRG1, TEP1,
TFEB, TGFB1, THEMIS2, TICAM1, TLR2, TMEM127, TNFAIP2, TNFRSF14, TNFRSF1B, TNFSF10, TNIP1, TOM1, TRAF1, TRIM22, TRIM25, TYK2, TYMP, TYROBP, UNC93B1, VASP, VAV1, VSIR, WAS, WIPF1, ZC3H12A
